STILONIUM IODIDE
Homo sapiens, DGIdb

Targets (7):
- APOBEC3A (apolipoprotein B mRNA editing enzyme catalytic subunit 3A): DTC
- APOBEC3G (apolipoprotein B mRNA editing enzyme catalytic subunit 3G): DTC
- AR (androgen receptor): DTC
- BAZ2B (bromodomain adjacent to zinc finger domain 2B): DTC
- CTDSP1 (CTD small phosphatase 1): DTC
- NFE2L2 (NFE2 like bZIP transcription factor 2): DTC
- TARDBP (TAR DNA binding protein): DTC
